microRNA set: triglyceride transport (GO:0034197)
Species: Mus musculus
Database: miEAA, GO Annotations indirect mature

microRNAs (7):
mmu-miR-669b-5p, mmu-miR-467f, mmu-miR-669m-3p, mmu-miR-539-3p, mmu-miR-29a-3p, mmu-miR-201-5p, mmu-miR-381-3p
